Childhood Lymphoma
Homo sapiens, Harmonizome dataset DisGeNET Gene-Disease Associations

Link: https://www.disgenet.org/browser/0/1/0/C1332979
Set type: disease
Association: gene-disease associations curated from genetic association studies
Measurement: genetic association by data aggregation from genome-wide association and other genetic association studies

Genes (1087):
STAT3, PML, KIR2DL4, BCL6, RNASE3, CBFA2T3, RAF1, DDX4, CDK9, IL7, KLF2, MSH2, CARD11, SGPP1, PTPRA, RELN, MT-CO2, BRAF, ARRB2, CXCR4, CD79A, EPHA4, FBN1, TIRAP, HMGB2,
PPARG, SEC14L2, KIT, SETD2, CORO1A, ABCC1, UCP1, CDK6, FMNL1, CYP2B6, ODC1, S100A4, SIRT1, MPO, TLR7, IAPP, RBM14-RBM4, HVCN1, FOSB, RHOJ, CD99, COPS5, LAMTOR1, FGF6, UHRF1,
VEGFA, RB1, NR0B2, SST, TRIM13, FAS, ADA, HSPA5, CALM3, XRCC6, EZH2, RPL22, MME, UTP3, AMELX, BTG2, MSH6, ITGA4, FGFR3, RAB7A, CD274, DCK, STS, CCAR1, BTLA,
NBN, SLC2A3, ALLC, TNFRSF4, MEF2B, MTR, TNFSF13B, CD33, CES2, CR2, ALOX12, IL33R, LMNA, CD40LG, PTPN2, MUL1, MDM2, DCLRE1C, TRPV2, RASGRF1, GPI, SLCO6A1, NAT1, STXBP2, NCF1,
INAFM2, GUCY2D, DLEC1, DDX6, LYN, CCR6, NR4A1, LAIR1, TNFRSF10A, SSX2B, CD27, CDKN2C, TRG, TNFRSF13C, KLF4, TBC1D9, CDKN2B, CSF1R, MCAT, CHGA, CTAG1B, CD48, ANXA8, IL17RB, H4C6,
AQP3, DYNLL1, IL18, B2M, LYL1, LAMC2, MVP, SYVN1, LTB, TYMS, FCGR3B, PHB2, ABCE1, FOXP1, SPIB, IL10, TMEM97, GH2, ITGB2, H4C14, PPP1R3A, USO1, TELO2, CD1D, LEF1,
XIAP, BECN1, CSNK2A2, CBLL2, IL21R, WDR48, IL9, MALT1, BCL11A, CRP, IL27, PAX5, HEXA, P2RX7, CXCL10, JAK3, DNMT3A, CHEK1, CASP3, ZAP70, STAT6, DCTN6, MYCBP, BCR, ZBTB17,
SMC3, GJB2, SMAD1, ITGAX, CTLA4, MCTS1, CCL20, HPSE, COIL, TPM3, IFI27, HSPH1, ATM, RAG2, CCR5, ERCC2, CCDC34, NCR3, MPL, BMF, DIXDC1, ASS1, RNF2, CCR7, HBZ,
CDKN1B, BAK1, SPG7, ABL1, KAT6A, HDAC4, SPART, MYCN, H4C9, CD14, CD28, ALPP, SGCE, PLEKHO1, ITM2B, HMMR, ADM, MET, NR3C1, MTOR, RIPK4, CD96, ERVW-1, MUM1, KIR3DL1,
H4C2, TNFRSF14, RUNX1, FGFR1, PLK4, MEFV, CMA1, PSMD9, REG1A, PON1, CDC25A, IGF1, TNFRSF9, PTGDR2, STAT5A, H4C16, AMH, RPSA, STAT4, POU2F2, H4C4, XRCC3, SOS1, IRAK1, FES,
DNTT, ADA2, ELANE, PTK2, GSTT1, CHD1, ADAM28, CAMKMT, FCRL4, CSNK2A1, PTPN6, EPM2A, SMAD2, SLC16A3, PDE4A, IL21, SKP2, MYDGF, RAE1, THBS1, CCND1, ST14, TNF, CXCL8, SLC22A2,
SMARCA4, CXCL12, MAPK14, EIF4G2, ALK, HSPA2, RPE65, GNA12, TNFRSF10C, SNCA, TK1, ISYNA1, NOS1, EEF1E1, LAG3, CALR, FLT4, ALPI, APEX1, TFAM, IL23A, FOXO1, SART3, APAF1, ARR3,
INSM2, PFDN5, VIP, NEDD8, UCK2, HLA-A, RAD51B, AKT1, GFI1, NSF, MBL2, SH2D1A, CXCL9, HSPB8, JUND, PGF, CARTPT, IL3RA, HIF1A, GADD45A, KDM2B, EGF, INSM1, DICER1, ROR1,
KLRK1, NPC1, GEM, SLC7A5, NDUFA13, KLHDC8B, TCL1A, STING1, IL24, IL4, HFE, UCN, TNFSF10, CDKN1A, HCST, PGPEP1, NPR2, GZMB, SLC27A5, PARP9, TNFRSF17, NFKBIA, GRIA3, RBL2, MAPK3,
ICAM1, SNAP25, MAOA, CD38, CCL2, TCL1B, TP73, SERPINA5, KRAS, FOXP2, VWF, MYC, ZBTB7A, TMTC3, RCAN1, ESR1, CD59, DERL3, S100A9, P3H3, HSPA1A, MST1R, PER2, APOE, PINX1,
HSH2D, CKS1B, CD226, FCGR3A, ERG, RGS13, IL12RB1, TBL1XR1, POMC, MTX1, CDC42, H4C12, JUN, MAFK, CASR, CALM2, ENOSF1, WIPF1, ABRAXAS1, XPA, COX8A, NFATC1, ADAM19, TERF1, HMBS,
CYP1A1, SUB1, MTA1, HGF, ATMIN, PIK3CB, HACE1, CDC25B, HLA-G, TMED7, ASRGL1, PRDX1, NLRP3, PDGFRA, CBX7, SETX, CD22, EP300, GPX1, GDNF, TNFRSF6B, SELE, NR2C2, SERPINA9, EIF4A2,
CD247, MAP3K7, UVRAG, ATF2, SLPI, FIP1L1, RNF34, SMARCAL1, IL13, TNFRSF1B, AXL, IL2, PLEKHA2, LNX2, PIMREG, PLSCR4, HSPA1L, NOTCH1, MAD2L1, PMEL, HLA-DRB1, BRD2, RUNX2, ULBP1, MUC1,
PIK3CD, NCR3LG1, PHLPP1, TRAF6, ENG, H4C1, ABO, SOAT1, CSF3, CEBPA, PDCD1LG2, RTL10, TFG, CD79B, PLXNA2, SPP1, MVD, BACH2, GBA1, PASD1, DNASE1, H4C13, PCNA, TRAF3, ISG20,
IFNG, GPR65, IDH2, NCR1, CDCA7, CCL3, TARP, DCTN3, KIR3DL2, AIMP2, FASLG, MLH1, MECP2, IRF1, CASP5, SLC2A1, IRF5, H4C3, IL2RG, CTPS1, POLDIP2, TP53INP2, CAMLG, GAS6, TLR3,
UCHL1, HERPUD1, PDGFRB, ETV6, HS3ST2, PIM2, KMT2A, ZFP36, ITK, IFNA1, GRB2, ACSF3, NT5E, TXLNA, MLYCD, CHP1, SNRPN, IL9R, KDM6A, NRP1, VCP, MGMT, POU5F1, EGR1, CASP2,
NFKB1, ERCC5, MTAP, DDR1, DNER, WLS, PRL, STAB1, SLC7A4, RUMY2, TRIM21, TNFRSF10B, TGFA, RNF19A, JAK2, ATN1, PAX8, IRS1, IL6, MTSS1, H4C11, PIAS2, HBB, EGR3, NTRK1,
STK4, ANXA1, GLIS2, AIRE, HDAC7, E2F1, RC3H1, DDX53, RAB7B, THOP1, TRAF1, TIAM1, CREBBP, BLM, TIMP2, CASP10, SPATA2, GSTK1, SLC35B2, DGKZ, ETS1, ACOX1, CD70, HLA-C, SPHK2,
MLKL, PNP, MDM4, RBP1, CDKN2D, ESR2, XPO1, PTGS2, SEL1L, MS4A1, TGFB1, WNT5A, IL1A, TGFBR1, PALB2, SERPING1, PRKAR1A, NXF1, LRP1, COMT, SOD2, FOXP3, F8, CD55, MAP3K19,
STAT5B, TLX2, CYP4V2, PRKCB, CRTC2, IL2RA, STK38, PREP, ANXA2, CD47, CX3CL1, FN1, CNTNAP1, CDKN2A, CD46, PRMT5, NR1I3, EIF6, DDIT3, CLTC, UNC13D, TMED7-TICAM2, EIF4A1, SPN, SERPINF1,
KRIT1, TET2, RAD23B, CDK1, MCL1, CSF1, ZNRD2, BMI1, NR4A3, TLR9, CASP8, ZC3H12D, AHRR, SND1, CDK4, PIM1, TMEM176A, BUB1B, IGL, CNOT2, EPAS1, SRI, LGALS1, GNLY, ZEB1,
NOTCH2, STAT1, MIP, SPRY2, DNMT3B, NQO1, TRB, FMOD, NOCT, EPHA7, BUB1, TP63, SMAD5, NR1I2, ISL1, GSK3B, RICTOR, INPP5D, ZNF197, IL5, SSB, MYH14, SSX2, MAP2K1, BTG1,
PTPN22, CAPN1, GH1, SMUG1, CLEC4D, CDK7, RAC1, APOBEC3B, H4C8, REL, GOT2, TNFRSF13B, RUNX3, RAG1, PIK3CA, NANOG, SERPINA1, BCL2L1, MAPK8, CACUL1, CD2AP, NXT1, STAT2, PKNOX1, ENO2,
ABCB1, TPX2, MAD1L1, H2AX, CCL19, TLE4, CDK2AP2, IBTK, USE1, IL15, CTNNB1, KLRC1, YY1, ZFX, ACE, HDAC9, FCGR2A, DLC1, BCL2, H4C15, GRN, HMGB1, SHBG, AHI1, BCL11B,
HPR, SULT1E1, RTN4R, CX3CR1, TRIM65, ATRAID, DLX5, NFKB2, TLE1, ARHGAP24, CD44, PPP1R15A, TP53, DOHH, LOC102723407, LGALS7, TSG101, TYRO3, SHH, APOBEC3G, MIXL1, FRS2, CASP1, CFLAR, CD34,
GRM3, NT5DC3, ZMYM2, SLC16A4, CSF2, NFE2L3, RORB, RPP14, IL25, AHSA1, ISCU, HDAC6, CIB1, MTG1, TNFRSF18, CCND3, PTGES, RBM45, DAPK1, CA12, KCNRG, IRF4, ALOX15, BTK, IL1R1,
FOXO4, ARID3A, EIF3K, CLEC4C, LXN, IL1RN, CDK2, IL10RA, ODF1, PTPRC, CCR2, CUX1, MSH3, MARCKSL1, TLE3, LGALS3, JAG1, TNFSF14, RASGRP1, LY6K, CETP, KRT222, CD19, EWSR1, CCL17,
PDLIM7, TNFSF13, BCL2A1, GSTP1, LPXN, NUTM1, NME1, GRAP2, PRKN, CREB1, ACVRL1, RHOH, RAD54B, IL17A, SOCS3, CXCL16, COX5A, CXADR, ANP32B, KIR2DS2, SET, CTAG1A, NGF, PTK2B, HPGDS,
CD37, PTGDS, TYK2, OAS3, CASP9, TNFSF8, CFDP1, GDE1, SLAMF1, KLRD1, BCL10, F9, NOS2, PAEP, RGS1, STMN1, ATF7, LGALS7B, AKT2, FOS, MRC1, PRTN3, GEMIN4, TIGAR, HAVCR2,
EGFR, ATR, TIMP1, ARRB1, PDCD1, PBK, TLE2, CRK, ANXA5, LBR, RBM14, IDH1, CFL1, RECQL4, ELF4, CNTN2, PLK1, CCND2, SYK, KIR2DS1, XBP1, AFP, CD3G, INPP4B, HLA-B,
RRBP1, WAS, SF3B6, SOX11, PDCD2, WWOX, AHR, IL1B, LOC102724971, GPR34, BSG, PIGK, MKI67, CCDC51, ICOS, POLE3, TFRC, PKD2L1, ASPG, RCOR1, MAP3K20, ATF7IP, BRD4, PRLR, TJP1,
RHOA, CD74, UBE2B, HSP90AA1, TICAM2, IL22, LOC105379528, CREBZF, CLEC10A, H4C5, SMYD2, MMP9, HSP90B1, ITGAM, TRRAP, PRF1, JAK1, CXCR3, ICAM3, KRT20, BAX, NAT2, PTK7, ETV7, TINF2,
IKBKB, MYD88, NOTCH3, ANXA8L1, BRCA2, BCL2L11, APC, BLNK, CAT, TLR1, BCOR, TTR, CD40, EIF1AX, DCC, DES, GNA13, HYAL2, CD68, CALM1, DLL1, S100A8, PTPN11, ACTB, IGK,
KMT2D, RASSF1, POU2AF1, PTGDR, UBR5, TAL1, C1QBP, BMP4, CASZ1, PTPN1, DPP9, SMARCA1, FLNB, AURKB, E2F8, MAGT1, RIT1, BGN, F11R, BAD, NF1, NINL, HSPA1B, DHX32, EPHB2,
BIRC3, CMTM1, CLU, PSMB9, BRCA1, ABCB5, FH, ZNF608, IFNA13, GLB1, MXI1, CXCL13, XRCC1, NPM1, KLRC4-KLRK1, TNFAIP3, SETD3, IL17D, GNL3, TWIST1, GSTM1, IRF7, GKN1, PPID, PSMD2,
MTHFR, HSF1, RTEL1, NOMO1, F10, CD80, RFC1, TNFSF11, NCAM1, AR, CEL, CLTA, SATB1, PPIA, DYNC1H1, EIF4EBP1, CPOX, HDAC2, FLT3, CCL4, GCSAM, TP53BP2, VOPP1, COMMD3-BMI1, RUMY1,
RARA, LRP12, CKAP4, IGH, ABCB6, WEE1, PRC1, RNASE7, TPPP2, ASCC2, PTPN13, JUNB, ERBB2, TNFRSF8, GSK3A, DIABLO, HTR1A, UBE2I, ANPEP, LUM, SENP1, FCRL5, G6PD, SMCHD1, LAMTOR2,
MAPK1, EPHX1, HRAS, SLC35A2, VTCN1, ADGRG7, CCN4, PYCARD, PRDM1, CDH1, KIF14, GCG, TREX1, PPIG, CDC42BPB, ETV5, PIK3CG, SLC16A1, FKBP1A, RET, PRAME, OPRK1, CYP17A1, TLX1, VCAM1,
MRPL28, LCK, SLC19A1, PSMB6, AICDA, PTEN, FCER2, NDUFAB1, SH3BP4, BMP6, CCL5, TCP1
